GO term: telomerase holoenzyme complex assembly
Species: Sus scrofa
Database: Gene Ontology annotations
Description: The aggregation, arrangement and bonding together of a set of components to form a telomerase holoenzyme complex.
Identifier: GO:1905323
Synonyms: telomerase holoenzyme complex formation
Parent terms: is a protein-RNA complex assembly
Aspect: biological process
Evidence codes: IBA biological aspect of ancestor; IEA electronic annotation

Genes annotated directly (3):
- NAF1 (nuclear assembly factor 1 ribonucleoprotein): involved in, IEA
- NVL (nuclear VCP like): involved in, IEA
- PTGES3 (prostaglandin E synthase 3): involved in, IBA; IEA
